endosomal transport
Xenopus tropicalis, Gene Ontology annotations

The directed movement of substances mediated by an endosome, a membrane-bounded organelle that carries materials enclosed in the lumen or located in the endosomal membrane.

Identifier: GO:0016197
Synonyms: endosome localisation
Parent terms: is a vesicle-mediated transport; is a intracellular transport
Child terms with annotated genes: endocytic recycling (53); endosome transport via multivesicular body sorting pathway (23); retrograde transport, endosome to Golgi (47); vesicle-mediated transport between endosomal compartments (7); synaptic vesicle endosomal processing (1)
Aspect: biological process
Evidence codes: IBA biological aspect of ancestor; IEA electronic annotation; ISS sequence or structural similarity

Genes annotated directly (6):
- ap5b1 (adaptor related protein complex 5 subunit beta 1): acts upstream of or within, IEA | involved in, IBA
- ap5s1 (adaptor related protein complex 5 subunit sigma 1): acts upstream of or within, IEA | involved in, IBA
- lamtor1 (late endosomal/lysosomal adaptor, MAPK and MTOR activator 1): acts upstream of or within, IEA; ISS
- snx27 (sorting nexin family member 27): acts upstream of or within, IEA
- snx33 (sorting nexin 33): acts upstream of or within, ISS | involved in, IBA
- washc1 (WASH complex subunit 1): acts upstream of or within, ISS

Genes annotated directly: involved in, IBA (19):
vps4a, ap5m1, gal.2, vps4b, nsg2, reps2, vps16, als2, clec16a, bloc1s1, eps15, reps1, washc4, snx9, zfyve16, bloc1s2, snx18, eps15l1, nsg1

Further genes annotated to more specific terms (118):
aktip, ankrd27, ap3d1, arl1, arl4c, becn1, bet1l, chmp1a, chmp1b, chmp2a, chmp2b, chmp3, chmp4b, chmp4c, chmp5, chmp6, dennd1a, dennd1c, dennd2a, dennd5a, ehbp1, ehbp1l1, ehd1, ehd2, ehd3,
ehd4, eipr1, erbin, fhip1b, gcc2, golt1b, grip1, grip2, heatr5a, heatr5b, hgs, leprot, lmtk2, LOC101731603, LOC101732662, lrrc1, lrrc7, micall1, micall2, mon2, mvb12a, pheta1, pheta2, plekha3, plekhj1,
prepl, ptpn23, rab11a, rab11fip3, rab11fip4, rab11fip4l, rab12, rab13, rab14, rab23, rab27a, rab27b, rab35, rab35l, rab37, rab8a, rab8b, rab9a, rab9b, rgp1, ric1, scrib, slc66a2, slc66a2.2, snf8,
snx1, snx12, snx16, snx17, snx2, snx3, snx30, snx31, snx5, snx6, snx7, snx8, stam, tbc1d17, tbc1d23, tbc1d5, tmem50a, tmem50b, tmem87a, tmem87b, trappc10, trarg1, ube2o, vamp4, vcp,
vps25, vps26a, vps26b, vps28, vps29, vps35, vps35l, vps36, vps50, vps51, vps52, vps53, vps54, vta1, vti1a, vti1b, washc2c, wdr91
